# Non-Functioning Pituitary Gland Neoplasm

Organism: Homo sapiens
Source: Enrichr library DisGeNET
Set type: genes associated with a disease
Resource: https://www.disgenet.org

Genes (16):
AIP BCL2L11 CDKN1A CDKN1B CDKN2B CDKN2C DRD2 ENC1 GADD45G LIF MEG3 MEN1 PRL SST SSTR2 TRHR
